Organism: Macaca mulatta
Source: Gene Ontology annotations
Aspect: biological process
Evidence codes: IBA biological aspect of ancestor; IEA electronic annotation

Genes annotated directly (4):
- TPPP3: involved in, IBA; IEA
- TPPP2: involved in, IBA; IEA
- TPPP: involved in, IEA; IBA
- CKAP5 (cytoskeleton associated protein 5): involved in, IEA; IBA

Genes annotated directly: involved in, IEA (8):
- CFAP100 (cilia and flagella associated protein 100)
- CLASP2 (cytoplasmic linker associated protein 2)
- CPAP (centrosome assembly and centriole elongation protein)
- HDGFL3 (HDGF like 3)
- MAP7D3 (MAP7 domain containing 3)
- MAPRE1
- TUBA4A (tubulin alpha 4a)
- TUBB1 (tubulin beta 1 class VI)

Further genes annotated to more specific terms (23):
- SLAIN1 (SLAIN motif family member 1)
- HAUS2 (HAUS augmin like complex subunit 2)
- CEP192 (centrosomal protein 192)
- TUBGCP2 (tubulin gamma complex component 2)
- TUBGCP4 (tubulin gamma complex component 4)
- TPX2
- SSNA1 (SS nuclear autoantigen 1)
- CCDC66 (coiled-coil domain containing 66)
- PCNT (pericentrin)
- NDEL1 (nudE neurodevelopment protein 1 like 1)
- TUBGCP6 (tubulin gamma complex component 6)
- NEDD1 (NEDD1 gamma-tubulin ring complex targeting factor)
- AKAP9 (A-kinase anchoring protein 9)
- TUBG2 (tubulin gamma 2)
- SLAIN2 (SLAIN motif family member 2)
- CCDC57 (coiled-coil domain containing 57)
- MZT1 (mitotic spindle organizing protein 1)
- TUBG1 (tubulin gamma 1)
- CLASP1 (cytoplasmic linker associated protein 1)
- TUBGCP3 (tubulin gamma complex component 3)
- NDE1 (nudE neurodevelopment protein 1)
- NIN (ninein)
- TUBGCP5 (tubulin gamma complex component 5)

GO term: microtubule polymerization
The addition of tubulin heterodimers to one or both ends of a microtubule.
Identifier: GO:0046785
Synonyms: microtubule assembly
Parent terms: is a microtubule polymerization or depolymerization; is a protein polymerization; is a supramolecular fiber organization
Child terms with annotated genes: microtubule nucleation (25)
